Gene set: poly(A) RNA polymerase activity
Species: Homo sapiens
Database: Harmonizome dataset GO Molecular Function Annotations 2025
Link: http://amigo.geneontology.org/amigo/term/GO:1990817
Set type: molecular function
Association: gene-molecular function associations from curated gene annotations
Measurement: association by literature curation

Genes (12):
- TENT4B (terminal nucleotidyltransferase 4B)
- TENT5D (terminal nucleotidyltransferase 5D)
- TENT5B (terminal nucleotidyltransferase 5B)
- MTPAP (mitochondrial poly(A) polymerase)
- PAPOLB (poly(A) polymerase beta)
- TENT2 (terminal nucleotidyltransferase 2)
- TUT1 (terminal uridylyl transferase 1, U6 snRNA-specific)
- TENT5A (terminal nucleotidyltransferase 5A)
- PAPOLA (poly(A) polymerase alpha)
- TENT4A (terminal nucleotidyltransferase 4A)
- TENT5C (terminal nucleotidyltransferase 5C)
- PAPOLG (poly(A) polymerase gamma)
